AHCTF1 (Homo sapiens): relations recorded in MSigDB transcription factor motif sets

AHCTF1 has its expression controlled by E2F1; GATA6; HSF1; MAX; MYC; SP1; ZEB1.